# hereditary night blindness

Organism: Xenopus laevis
Source: Alliance of Genome Resources disease annotations
Evidence codes: IEA electronic annotation

Associated genes (2):
- sag.L (S-antigen visual arrestin L homeolog): implicated via orthology, IEA based on SAG (Hsa)
- sag.S (S-antigen visual arrestin S homeolog): implicated via orthology, IEA based on SAG (Hsa)

Further genes annotated to more specific terms (25):
- cabp4.L (calcium binding protein 4 L homeolog)
- cacna1f.L (calcium channel, voltage-dependent, L type, alpha 1F subunit L homeolog)
- gnat1.L (guanine nucleotide binding protein (G protein), alpha transducing activity polypeptide 1 L homeolog)
- gnat1.S (guanine nucleotide binding protein (G protein), alpha transducing activity polypeptide 1 S homeolog)
- gnb3.L (guanine nucleotide binding protein (G protein), beta polypeptide 3 L homeolog)
- gnb3.S (guanine nucleotide binding protein (G protein), beta polypeptide 3 S homeolog)
- gpr179.L (G protein-coupled receptor 179 L homeolog)
- gpr179.S (G protein-coupled receptor 179 S homeolog)
- grk1.L (G protein-coupled receptor kinase 1 L homeolog)
- grk1.S (G protein-coupled receptor kinase 1 S homeolog)
- gucy2d.L (guanylate cyclase 2D, membrane (retina-specific) L homeolog)
- gucy2d.S (guanylate cyclase 2D, membrane (retina-specific) S homeolog)
- lrit3.L (leucine-rich repeat, Ig-like and transmembrane domains 3 L homeolog)
- lrit3.S (leucine-rich repeat, Ig-like and transmembrane domains 3 S homeolog)
- nyx.L (nyctalopin L homeolog)
- nyx.S (nyctalopin S homeolog)
- pde6b.L (phosphodiesterase 6B L homeolog)
- rho.L (rhodopsin L homeolog)
- rho.S (rhodopsin S homeolog)
- slc24a1.L (solute carrier family 24 member 1 L homeolog)
- slc24a1.S (solute carrier family 24 member 1 S homeolog)
- trpm1.L (transient receptor potential cation channel subfamily M member 1 L homeolog)
- trpm1.S (transient receptor potential cation channel subfamily M member 1 S homeolog)
- trpv3.L (transient receptor potential cation channel, subfamily V, member 3 L homeolog)
- trpv3.S (transient receptor potential cation channel, subfamily V, member 3 S homeolog)

Identifier: DOID:8498
Synonyms: congenital night blindness; Oguchi's disease; Oguchi disease; Stationary night blindness, Oguchi type
Parent terms: is a night blindness; is a Hereditary Eye Diseases
Child terms with annotated genes: congenital stationary night blindness (27)
